Organism: Homo sapiens
Source: ChEA3 tissue library, cervix
Content: genes co-expressed with the factor in samples of this tissue

Co-expressed genes (300):
PTP4A1, QSER1, USP48, ANKRD61, TNPO1, CCNT1, PDE8B, RP11-241F15.10, WNK1, REDIC1, TSHZ2, CTD-2083E4.5, SCMH1, TNKS2, IPO7, PATE4, ORC2, LA16C-431H6.6, RPL7P21, RP11-603J24.7, SIAH3, IPO9, ATP1B1P1, RP11-201O14.1, KATNAL2,
EYA4, NRBF2P5, TCEA1P4, RP4-814D15.1, RP11-556O9.3, EPPIN, NANOGP5, RP11-274J7.3, IGF2BP3, OFD1P17, RPL7AP34, RPL12P20, RPL7P14, RP4-800G7.3, RP11-330C7.3, WWC2, CTD-2146O16.1, AC002400.1, PRDX3P2, RP11-74D7.1, RP11-718B12.5, STK33, MTCYBP3, RP11-393I2.2, RP13-225O21.5,
POGZ, RP11-188C12.2, BAZ1B, PRSS48, PLET1, RP11-144H23.2, SHMT1P1, RP11-325E14.5, SULT1C5P, USP13, RP11-767N6.2, CAV3, CYP4A22, EEF1B2P7, QRSL1P3, TCF20, ZNF852, RP11-328C8.2, CTB-2L9.1, DYRK1A, DPP8, RP11-553D4.2, YIPF6, AC007256.5, RP11-212D19.5,
HNRNPMP1, HIGD1AP16, RP5-916O11.3, AGO1, RP11-82O19.2, SPTLC3, MBTD1, RP11-411G7.2, ASH1L, U51561.1, PP2D1, RPL7P57, DHX33, SH3GL1P1, PPARGC1A, EMSY, OCLM, BNIP3P42, RP11-170N16.2, CTD-2012J19.1, POTEB, RP11-290L1.4, OR11A1, CCT7P1, AC004893.10,
CCDC169, COQ10BP2, C1orf146, RP4-800M22.2, MSI2, RP11-216N14.7, CTD-2017C7.3, RP11-325E5.4, OR7E117P, AC023271.1, PIK3C2A, ZNF767P, LHX4, RP11-504G3.4, RP11-457I16.4, KIRREL1, TTLL4, OR2W6P, VDAC1P11, FAM221B, RP11-667M19.9, ROBO1, MED13, AC021876.4, RP11-589M4.4,
RP11-214K3.5, RP11-162A12.3, AL354822.1, ITPRID2, NUTM2F, RP11-180P8.5, SETD2, KIF24, TSEN2, RP11-241F15.3, RP11-831F12.3, BOLA2P2, EPB41, AC012513.4, B3GAT1, UBE2CP1, RAD18, WAC, SPDYE3, SPDYE2, MRRF, SPDYE16, RP11-325L12.5, ZNF415P1, RPS3P2,
RP11-641C17.1, NSD1, RP11-8L18.2, RP11-247I13.6, DELEC1, RP11-46A10.8, CTD-2228K2.2, AKR1B15, FADS1, RP11-692M12.5, RP11-546B8.3, EIF4G3, SCUBE3, DDI2, RP11-268I9.1, RP11-46A10.6, RP3-389A20.5, PAICSP1, POLHP1, FCF1P7, SPDYE21, RPL36AP48, RP11-662B19.1, RP1-145M24.1, HNRNPH1P1,
SOCS5P4, RPL12P44, CAMK1D, NOP9, EIF4BP5, RP11-95I19.2, CELF1, SF3A3P2, ARHGAP35, CCDC83, PTPN14, HPR, CTD-2339M3.1, RP11-359B20.1, POFUT3, XXBAC-B562F10.11, AADACL3, MED1, SNX18P3, CRTC3, YPEL5P2, CTA-246H3.11, SOCS7, AL121578.7, OTULIN,
RP11-731C17.1, AC114812.9, BTF3L4P1, CLN6, RP5-1073F15.1, CTC-463N11.1, RPS2P41, SPDYE8, POTED, RP11-101O6.2, LARP1, TP53BP1, RP11-174O3.3, RCC2P6, CSRNP2, RP3-466I7.1, TNPO3, RP11-322D14.1, TEX38, CBX3P5, HEMK2, TCP11L1, FSTL4, PDE7A, ZYG11A,
ANKRD17, GTF2IP9, HMGB1P23, COBL, RP11-81B10.2, PRPS1P2, SPECC1, BX072566.1, RPS6KA3, PIP5K1A, SMARCC1, RP11-1060J15.3, EDDM3CP, MFSD1P1, MTND1P3, AC010240.2, RP11-252I14.2, MAP2K4P1, RP4-809F4.1, RP11-347C18.4, KIF25, HDAC1P2, MORF4L1P1, RBMX2P3, NR2C2,
RGR, SUMO2P14, GABRQ, RP11-296E7.1, RP3-406A7.5, GADL1, WDR70, LDHAL6FP, FLACC1, OR7E59P, SH3GL1P2, SETD5, SF3A3P1, CTD-2010I16.1, AC080125.1, H2AZP4, AL023806.1, CYCSP11, ASB14, CTA-313A17.2, HSPA8P14, NBPF9, RP11-624D20.1, AC124914.3, SLC7A6,
RP11-241J12.1, RP11-95J11.1, RIMOC1, MRPL35P1, TPM3P1, OR5BH1P, COX7CP1, RAB11FIP1P1, PIK3C2B, DAB2, NME9, SELENOV, SEPTIN7P1, KRT8P4, CAPS2, LPP, RP11-572M11.2, CENPP, ALG3P1, CYB5R5, RP3-425C14.6, RP11-493E3.1, POTEC, ZNF740, TNPO2

Transcription factor: TEAD1 (TEA domain transcription factor 1)
